GO term: histamine secretion mediated by IgE immunoglobulin
Species: Mus musculus
Database: Gene Ontology annotations
Description: Histamine release triggered by the binding of an antigen to an IgE immunoglobulin bound to the cell surface. An example is mast cell histamine degranulation as a result of exposure of mast cell-bound IgE to alder tree pollen.
Identifier: GO:0097279
Synonyms: histamine secretion mediated by IgE antibody
Parent terms: is a histamine secretion mediated by immunoglobulin
Aspect: biological process
Evidence codes: IMP mutant phenotype

Genes annotated directly (1):
- Rab44 (RAB44, member RAS oncogene family): acts upstream of or within, IMP PMID:32238914
